Organism: Homo sapiens
Source: Alliance of Genome Resources disease annotations
Evidence codes: IEA electronic annotation

Associated genes (35):
- AIF1 (allograft inflammatory factor 1): marker via orthology, IEA based on Aif1 (Rno)
- ANXA1 (annexin A1): marker via orthology, IEA based on Anxa1 (Rno)
- APP (amyloid beta precursor protein): implicated via orthology, IEA based on App (Rno)
- CAV1 (caveolin 1): marker via orthology, IEA based on Cav1 (Rno)
- CD14 (CD14 molecule): marker via orthology, IEA based on Cd14 (Rno)
- CD28 (CD28 molecule): implicated via orthology, IEA based on Cd28 (Rno)
- CD40 (CD40 molecule): marker via orthology, IEA based on Cd40 (Rno)
- CD40LG (CD40 ligand): marker via orthology, IEA based on Cd40lg (Rno)
- CD59 (CD59 molecule (CD59 blood group)): marker via orthology, IEA based on Cd59b (Rno)
- CX3CL1 (C-X3-C motif chemokine ligand 1): marker via orthology, IEA based on Cx3cl1 (Rno)
- CX3CR1 (C-X3-C motif chemokine receptor 1): marker via orthology, IEA based on Cx3cr1 (Rno)
- DCC (DCC netrin 1 receptor): marker via orthology, IEA based on Dcc (Rno)
- DHODH (dihydroorotate dehydrogenase (quinone)): implicated via orthology, IEA based on Dhodh (Rno)
- EPAS1 (endothelial PAS domain protein 1): marker via orthology, IEA based on Epas1 (Rno)
- EPO (erythropoietin): marker via orthology, IEA based on Epo (Rno)
- FOXP3 (forkhead box P3): marker via orthology, IEA based on Foxp3 (Rno)
- HAVCR2 (hepatitis A virus cellular receptor 2): marker via orthology, IEA based on Havcr2 (Rno)
- HIF1A (hypoxia inducible factor 1 subunit alpha): marker via orthology, IEA based on Hif1a (Rno)
- HMGCR (3-hydroxy-3-methylglutaryl-CoA reductase): implicated via orthology, IEA based on Hmgcr (Rno)
- IFNB1 (interferon beta 1): implicated via orthology, IEA based on Ifnb1 (Rno)
- IL17A (interleukin 17A): marker via orthology, IEA based on Il17a (Rno)
- IL1B (interleukin 1 beta): marker via orthology, IEA based on Il1b (Rno)
- IL5 (interleukin 5): implicated via orthology, IEA based on Il5 (Rno)
- MMP7 (matrix metallopeptidase 7): marker via orthology, IEA based on Mmp7 (Rno)
- MMP9 (matrix metallopeptidase 9): marker via orthology, IEA based on Mmp9 (Rno)
- NOS2 (nitric oxide synthase 2): marker via orthology, IEA based on Nos2 (Rno)
- PTGS1 (prostaglandin-endoperoxide synthase 1): marker via orthology, IEA based on Ptgs1 (Rno)
- PTGS2 (prostaglandin-endoperoxide synthase 2): marker via orthology, IEA based on Ptgs2 (Rno)
- RHOA (ras homolog family member A): marker via orthology, IEA based on Rhoa (Rno)
- SPP1 (secreted phosphoprotein 1): implicated via orthology, IEA based on Spp1 (Rno)
- TLR2 (toll like receptor 2): marker via orthology, IEA based on Tlr2 (Rno)
- TLR4 (toll like receptor 4): marker via orthology, IEA based on Tlr4 (Rno)
- TLR9 (toll like receptor 9): marker via orthology, IEA based on Tlr9 (Rno)
- TNF (tumor necrosis factor): marker via orthology, IEA based on Tnf (Rno)
- TREM1 (triggering receptor expressed on myeloid cells 1): marker via orthology, IEA based on Trem1 (Rno) | implicated via orthology, IEA based on Trem1 (Rno)

Further genes annotated to more specific terms (148):
- PPARGC1A (PPARG coactivator 1 alpha)
- MAP2 (microtubule associated protein 2)
- TIMP3 (TIMP metallopeptidase inhibitor 3)
- NEFH (neurofilament heavy chain)
- RAN (RAN, member RAS oncogene family)
- JAK1 (Janus kinase 1)
- QARS1 (glutaminyl-tRNA synthetase 1)
- MIR381 (microRNA 381)
- AGT (angiotensinogen)
- CNR2 (cannabinoid receptor 2)
- TRPV1 (transient receptor potential cation channel subfamily V member 1)
- BAG1 (BAG cochaperone 1)
- MT1E (metallothionein 1E)
- BDKRB2 (bradykinin receptor B2)
- MT1B (metallothionein 1B)
- BDKRB1 (bradykinin receptor B1)
- FAS (Fas cell surface death receptor)
- ABCC8 (ATP binding cassette subfamily C member 8)
- NTS (neurotensin)
- FGFR1 (fibroblast growth factor receptor 1)
- RGS3 (regulator of G protein signaling 3)
- MT1L (metallothionein 1L (pseudogene))
- CASP3 (caspase 3)
- GPX3 (glutathione peroxidase 3)
- ABCC9 (ATP binding cassette subfamily C member 9)
- PDGFRB (platelet derived growth factor receptor beta)
- MIR96 (microRNA 96)
- CAT (catalase)
- CASP7 (caspase 7)
- MTOR (mechanistic target of rapamycin kinase)
- SLC17A7 (solute carrier family 17 member 7)
- MT1X (metallothionein 1X)
- FUBP1 (far upstream element binding protein 1)
- ELAVL4 (ELAV like RNA binding protein 4)
- CASP12 (caspase 12 (gene/pseudogene))
- MPZ (myelin protein zero)
- HMOX1 (heme oxygenase 1)
- MT3 (metallothionein 3)
- PLAT (plasminogen activator, tissue type)
- LAMP2 (lysosome associated membrane protein 2)
- RCHY1 (ring finger and CHY zinc finger domain containing 1)
- CACNA1D (calcium voltage-gated channel subunit alpha1 D)
- KCNJ8 (potassium inwardly rectifying channel subfamily J member 8)
- CCL2 (C-C motif chemokine ligand 2)
- BDNF (brain derived neurotrophic factor)
- GRIN2B (glutamate ionotropic receptor NMDA type subunit 2B)
- CAPN1 (calpain 1)
- NRG1 (neuregulin 1)
- OPRL1 (opioid related nociceptin receptor 1)
- MT2A (metallothionein 2A)
- SEPTIN9 (septin 9)
- NOS1AP (nitric oxide synthase 1 adaptor protein)
- ICAM1 (intercellular adhesion molecule 1)
- SCN10A (sodium voltage-gated channel alpha subunit 10)
- NEFM (neurofilament medium chain)
- GRIN1 (glutamate ionotropic receptor NMDA type subunit 1)
- PTN (pleiotrophin)
- NLGN2 (neuroligin 2)
- MAG (myelin associated glycoprotein)
- LRP1 (LDL receptor related protein 1)
- ERBB4 (erb-b2 receptor tyrosine kinase 4)
- NEFL (neurofilament light chain)
- AMIGO3 (adhesion molecule with Ig like domain 3)
- CDKN1B (cyclin dependent kinase inhibitor 1B)
- AKAP12 (A-kinase anchoring protein 12)
- PMP22 (peripheral myelin protein 22)
- RANBP1 (RAN binding protein 1)
- APOA1 (apolipoprotein A1)
- CA3 (carbonic anhydrase 3)
- HSD3B1 (hydroxy-delta-5-steroid dehydrogenase, 3 beta- and steroid delta-isomerase 1)
- GC (GC vitamin D binding protein)
- GFRA1 (GDNF family receptor alpha 1)
- ERBB3 (erb-b2 receptor tyrosine kinase 3)
- MT1H (metallothionein 1H)
- SNW1 (SNW domain containing 1)
- IL6R (interleukin 6 receptor)
- CERS2 (ceramide synthase 2)
- HGF (hepatocyte growth factor)
- MT1A (metallothionein 1A)
- REG3A (regenerating family member 3 alpha)
- MYH4 (myosin heavy chain 4)
- GCH1 (GTP cyclohydrolase 1)
- CAPN2 (calpain 2)
- HRH3 (histamine receptor H3)
- SERPINF1 (serpin family F member 1)
- JAM3 (junctional adhesion molecule 3)
- CASP8 (caspase 8)
- CYP17A1 (cytochrome P450 family 17 subfamily A member 1)
- C3 (complement C3)
- CACNA1I (calcium voltage-gated channel subunit alpha1 I)
- KCNJ11 (potassium inwardly rectifying channel subfamily J member 11)
- MIR221 (microRNA 221)
- IL1RN (interleukin 1 receptor antagonist)
- HMGB1 (high mobility group box 1)
- MC4R (melanocortin 4 receptor)
- NLGN3 (neuroligin 3)
- CRLF2 (cytokine receptor like factor 2)
- CYP11A1 (cytochrome P450 family 11 subfamily A member 1)
- SRC (SRC proto-oncogene, non-receptor tyrosine kinase)
- MIR222 (microRNA 222)
- GFRA3 (GDNF family receptor alpha 3)
- EGFR (epidermal growth factor receptor)
- RGS4 (regulator of G protein signaling 4)
- COMP (cartilage oligomeric matrix protein)
- NMNAT1 (nicotinamide nucleotide adenylyltransferase 1)
- MT1F (metallothionein 1F)
- GDNF (glial cell derived neurotrophic factor)
- KARS1 (lysyl-tRNA synthetase 1)
- TNFRSF1B (TNF receptor superfamily member 1B)
- PLAU (plasminogen activator, urokinase)
- SIGMAR1 (sigma receptor chaperone 1)
- MIR21 (microRNA 21)
- CREB1 (cAMP responsive element binding protein 1)
- OPRM1 (opioid receptor mu 1)
- RGMA (repulsive guidance molecule BMP co-receptor a)
- CACNA1H (calcium voltage-gated channel subunit alpha1 H)
- CRCP (CGRP receptor component)
- SERPINE1 (serpin family E member 1)
- FTO (FTO alpha-ketoglutarate dependent dioxygenase)
- SOD1 (superoxide dismutase 1)
- CCL5 (C-C motif chemokine ligand 5)
- NGFR (nerve growth factor receptor)
- GSK3B (glycogen synthase kinase 3 beta)
- BLOC1S2 (biogenesis of lysosomal organelles complex 1 subunit 2)
- PCSK5 (proprotein convertase subtilisin/kexin type 5)
- REG3G (regenerating family member 3 gamma)
- TTR (transthyretin)
- NPY (neuropeptide Y)
- RPSA2 (ribosomal protein SA 2)
- DBN1 (drebrin 1)
- NFKBIA (NFKB inhibitor alpha)
- RPSA (ribosomal protein SA)
- NF1 (neurofibromin 1)
- IL10 (interleukin 10)
- KCNC4 (potassium voltage-gated channel subfamily C member 4)
- IL6 (interleukin 6)
- CRH (corticotropin releasing hormone)
- APOE (apolipoprotein E)
- JUN (Jun proto-oncogene, AP-1 transcription factor subunit)
- TNFRSF1A (TNF receptor superfamily member 1A)
- PCNA (proliferating cell nuclear antigen)
- PDGFRA (platelet derived growth factor receptor alpha)
- TSLP (thymic stromal lymphopoietin)
- SOX2 (SRY-box transcription factor 2)
- SLC17A8 (solute carrier family 17 member 8)
- ERBB2 (erb-b2 receptor tyrosine kinase 2)
- RANGAP1 (Ran GTPase activating protein 1)
- PTAFR (platelet activating factor receptor)

Disease: neuritis
A general term indicating inflammation of a peripheral or cranial nerve. Clinical manifestation may include PAIN; PARESTHESIAS; PARESIS; or HYPESTHESIA.
Identifier: DOID:1803
Synonyms: neuritides; Peripheral Neuritides; Peripheral Neuritis; Polyneuritides; Polyneuritis; Sensory Neuritides
Parent terms: is a peripheral nervous system disease; is a neuropathy; is a Inflammation
Child terms with annotated genes: mononeuritis (153); brachial plexus neuritis (1)
